# HOMEZ human tf ARCHS4 coexpression

Organism: Homo sapiens
Source: Enrichr library ARCHS4 TFs Coexp
Set type: genes whose expression correlates most with the named gene across public RNA-seq samples
Resource: http://amp.pharm.mssm.edu/archs4

Genes (299):
SPATC1, RP11-467L13.4, RP11-10G12.2, RPL17P1, SCRT1, TRNAU1AP, B3GNT6, HERC2P5, RP11-98J23.1, RPL17P11, AF277315.13, RP11-24M17.5, HCAR1, ZSWIM9, CPT2, C20orf141, GAL3ST4, SPRYD4, AC005786.3, RPL36A, TBATA, C16orf82, SPATA3, ATP6V1E2, RPL37P2,
POU2F2, TMPRSS4, ZNF48, CTU1, C11orf91, ISG20L2, FAM133A, TXNRD2, GTSF1L, IRX2, TMEM191C, AC105339.1, GOLGA6D, GOLGA6C, GOLGA6L2, EVX2, OGFOD3, BAZ2B, TSSK6, RP11-39E3.4, C16orf78, BDH2P1, CCDC185, SPATA32, HOMER2P1,
DPY19L2P4, AP1M1, RPRD2, TRIM73, DUTP7, DLX4, MPLKIP, RP13-254B10.1, RGPD1, HOMER2P2, C4orf36, SPATA31D1, GPC2, SEPTIN4, UQCRB, RP11-384K6.6, AC130709.1, RP11-244F12.1, POMT2, GARIN4, PRR30, RP11-114H24.2, CASTOR3P, CTD-2008P7.6, RPL3P4,
TSLIG3C, SUPT3H, RHOXF1, SUCLA2P1, NPIPA3, FAM187B, UBE2E2, TXNDC2, PEX26, GGN, PPDPF, RAX, RP11-404K5.2, GREB1L, RP9, C10orf62, SPINK9, GTF2IP20, CPTP, C19orf44, C22orf31, WNK4, RP11-563H6.1, DPYSL4, SPATA31D4,
MRPS33, RP11-69M1.4, RP13-198D9.4, CCDC54, AC136289.1, CTC-448F2.6, PLCXD1, DDI2, POU2AF3, DNAJB8, SRRM3, MEIS3, VENTXP4, RP11-457D20.2, RP11-627K11.1, RP11-1212A22.7, PPP1R2C, STPG3, ZNF646, RP11-104H15.12, RHBG, TTLL8, TONSL, SPMIP4, ACTRT2,
TTLL10, COG8, UBQLN3, BAG1, TRIM42, TEX44, ANKRD20A9P, GTF2IP12, RP5-860F19.8, RP11-100G15.12, PDE4C, GOLGA6L10, RP11-798K23.3, SCIMP, RPL36AP39, ACTL7A, RP11-1042B17.1, P2RY11, AC011290.5, CTA-246H3.8, PCSK4, ESPN, U51561.1, ODF1, C3orf22,
CABYR, SLC23A3, GARIN3, C22orf42, RPP14, CMB9-22P13.1, CST13P, SLFNL1, GARIN6, KRT18P4, GTF2IRD1, TSKS, NSUN4, KIF2B, TBC1D3I, PCGF2, CFAP144P1, TNP1, HSPA1L, FIMP1, TSLIG1, CALR3, LYLDT1, RP11-566K19.5, RP11-251G23.2,
RMDN2, AL354828.2, DUSP28, GIGYF2, H1-7, FOXD4, FGD5, MAB21L3, VN1R32P, CCL3P1, RP11-613H2.1, NOTO, RUVBL2, FGF23, AC005077.14, DNAAF8, SPATA31C2, SPATA31E1, TKFC, ACTL7B, BPIFA3, LMNTD2, SPEM2, PSMC1P5, FADD,
ZNF26, TTLL2, RP11-483E23.2, TSSK2, AFDN, NDUFV3, NDUFAF5, EGLN1P1, OXA1L, FAM229A, SPPL2C, LRRC74BNL, AC017083.2, TSSK1B, SNAPC5, RP11-848G14.2, ZC3H6, MORN3, PRKAB1, SOX30, SPATA31D5P, RP11-486O13.5, OR2H1, RP11-1379J22.7, TMEM192,
SPATA31A1, NPIPB4, DRICH1, POU6F2, CIMAP1C, DCAF4L1, HSPE1P2, EFNB3, ANKRD62, AC012454.4, MOV10L1, LPAL2, RP11-410L14.1, RP11-44D5.1, PCDHA13, ZRSR2, GOLGA6L3P, NKAP, RTN4R, CEP131, KLHL2P1, RPS15AP38, RP11-526D8.7, PRM3, USP42,
ADAM6, PIERCE1, GOLGA6L17P, SPEM1, GOLGA2P6, VMP1, BP-2171C21.4, CLK2P1, DUSP21, HSPD1P16, RNF151, SPATA31F2P, RP11-160C18.2, RP3-395C13.1, SPACA4, GARIN2, RP11-92K2.2, SMYD4, CDRT4, CASP10, SRRM5, TLE4, SDHC, SPATA31C1, TNP2,
OR1F2P, HNRNPA1P16, RP11-256G5.1, MROH5, LRRC74A, TBC1D3G, CXXC4, CTD-2574D22.6, RP11-1305N21.3, FAM149B1, SPATA31F1, GOLGA6L7, RP11-99A14.1, FAM238B, ECI1, ZMYND15, PRM2, GS1-393G12.13, TBC1D28, KCNH8, RNF207, GARIN5B, ACKR5, P2RX3
